Gaucher Disease, Type 3 (disorder)
Homo sapiens, DisGeNET, curated associations

UMLS: C0268251
Class: Disease or Syndrome

Associated genes (4):
- GBA1 (glucosylceramidase beta 1): score 0.77; CTD, GENOMICS_ENGLAND, UNIPROT; 15 papers
- SNCA (synuclein alpha): score 0.31; CTD; 1 papers
- CHIT1 (chitinase 1): score 0.30; CTD; 1 papers
- ACE (angiotensin I converting enzyme): score 0.30; CTD; 1 papers
